GO term: glucosinolate biosynthetic process
Species: Arabidopsis thaliana
Database: Gene Ontology annotations
Description: The chemical reactions and pathways resulting in the formation of glucosinolates, substituted thioglucosides found in rapeseed products and related cruciferae.
Identifier: GO:0019761
Synonyms: glucosinolate anabolism; glucosinolate biosynthesis; glucosinolate formation; glucosinolate synthesis
Parent terms: is a S-glycoside biosynthetic process; is a glucosinolate metabolic process
Child terms with annotated genes: indole glucosinolate biosynthetic process (10)
Aspect: biological process
Evidence codes: IBA biological aspect of ancestor; IDA direct assay; IEA electronic annotation; IMP mutant phenotype; TAS traceable author statement

Genes annotated directly (29):
- CYP79F1 (cytochrome p450 79f1): acts upstream of or within, IMP PMID:12609033 | involved in, IBA
- GSH1 (glutamate-cysteine ligase): acts upstream of or within, IMP PMID:18466300
- CYP79F2 (cytochrome P450, family 79, subfamily F, polypeptide 2): acts upstream of or within, IMP PMID:12609033 | involved in, IBA
- IMS2 (2-isopropylmalate synthase 2): acts upstream of or within, IMP PMID:15155874; IDA PMID:17369439 | involved in, IEA
- SUR1 (Tyrosine transaminase family protein): acts upstream of or within, IMP PMID:14871316
- SOT17 (sulfotransferase 17): acts upstream of or within, IDA PMID:15358770
- FMO GS-OX3 (flavin-monooxygenase glucosinolate S-oxygenase 3): acts upstream of or within, IMP PMID:18799661
- SOT18 (desulfo-glucosinolate sulfotransferase 18): acts upstream of or within, IDA PMID:15358770; IDA PMID:19077143
- FMO GS-OX5 (flavin-monooxygenase glucosinolate S-oxygenase 5): acts upstream of or within, IMP PMID:18799661
- AT2G43090 (Aconitase/3-isopropylmalate dehydratase protein): acts upstream of or within, IMP PMID:24608865 | involved in, IEA
- CYP83A1 (cytochrome P450, family 83, subfamily A, polypeptide 1): acts upstream of or within, IDA PMID:11553739
- UGT74B1 (UDP-glucosyl transferase 74B1): acts upstream of or within, IMP PMID:15584955 | involved in, IBA
- IQD1 (IQ-domain 1): acts upstream of or within, IMP PMID:15960618
- BZO1 (benzoyloxyglucosinolate 1): acts upstream of or within, IMP PMID:17651367
- CYP79A2 (phenylalanine N-monooxygenase-like protein): acts upstream of or within, IMP PMID:10799553; TAS PMID:10799553 | involved in, IBA
- IIL1 (isopropyl malate isomerase large subunit 1): acts upstream of or within, IMP PMID:19493961
- IPMI2 (isopropylmalate isomerase 2): involved in, IMP PMID:20663849; IEA
- IPMI1 (isopropylmalate isomerase 1): involved in, IMP PMID:20663849; IEA
- BCAT4 (branched-chain aminotransferase4): acts upstream of or within, IMP PMID:17056707
- BAT5 (bile acid transporter 5): acts upstream of or within, IMP PMID:19542295 | involved in, IMP PMID:19542295; IMP PMID:19633020
- AT2G25450 (2-oxoglutarate (2OG) and Fe(II)-dependent oxygenase superfamily protein): acts upstream of or within, IMP PMID:18945935
- FMO GS-OX4 (flavin-monooxygenase glucosinolate S-oxygenase 4): acts upstream of or within, IMP PMID:18799661
- AT1G12130 (Flavin-binding monooxygenase family protein): acts upstream of or within, IMP PMID:27621741
- FMO GS-OX2 (flavin-monooxygenase glucosinolate S-oxygenase 2): acts upstream of or within, IMP PMID:18799661
- MAM1 (methylthioalkylmalate synthase 1): acts upstream of or within, IDA PMID:11706188; IMP PMID:11706188; IMP PMID:16668374 | involved in, IEA
- SOT16 (sulfotransferase 16): acts upstream of or within, IDA PMID:15358770
- IMD1 (isopropylmalate dehydrogenase 1): acts upstream of or within, IMP PMID:19493961 | involved in, IMP PMID:19674406; IMP PMID:21697089
- AT1G12160 (Flavin-binding monooxygenase family protein): acts upstream of or within, IMP PMID:27621741
- CYP79B3 (cytochrome P450, family 79, subfamily B, polypeptide 3): acts upstream of or within, TAS PMID:16167893

Shown not to apply (1):
- AOP3 (2-oxoglutarate-dependent dioxygenase): involved in, IMP PMID:11251105

Further genes annotated to more specific terms (10):
MYB34, IGMT5, MYB51, MYC2, WRKY70, AT4G08850, AT5G44585, CYP81F2, ATB' GAMMA, CYP83B1
